# apoptosis increased

Organism: Caenorhabditis elegans
Source: WormBase phenotype annotations

Any perturbation that causes an elevation in the frequency of cell death by apoptosis compared to control animals.

Genes whose perturbation gives this phenotype (162):
- air-1: (RNAi) WBPaper00038381
- ani-2: (RNAi) WBPaper00038381
- anr-1 (ncRNA): (RNAi) WBPaper00040176
- ape-1: (allele) WB:WBVar00251525; (RNAi) WBPaper00023909
- apn-1: (RNAi) WBPaper00035564
- asb-1: (RNAi) WBPaper00038381
- B0041.9: (RNAi) WBPaper00038381
- blmp-1: (allele) WB:WBVar00249587
- bmk-1: (RNAi) WBPaper00023909
- brc-1 (Breast cancer type 1 susceptibility protein homolog;RING-type E3 ubiquitin transferase BRCA1): (allele) WBPaper00031460
- brc-2: (allele) WBPaper00038319
- C01B9.1 (DUF38 domain-containing protein): (RNAi) WBPaper00038381
- C07H6.10: (RNAi) WBPaper00041257
- C09G4.4: (RNAi) WBPaper00040176
- C16C8.14: (RNAi) WBPaper00023909
- cap-1: (RNAi) WBPaper00038381
- car-1: (RNAi) WBPaper00041257
- cars-1: (RNAi) WBPaper00023909; (RNAi) WBPaper00038381
- cbp-1: (RNAi) WBPaper00038381
- cct-7: (RNAi) WBPaper00038381
- ced-9: (RNAi) WBPaper00023909
- cep-1: (RNAi) WBPaper00026934
- cgh-1: (RNAi) WBPaper00004905; (RNAi) WBPaper00026628; (RNAi) WBPaper00041257
- cisd-1: (allele) WBPaper00054223; (RNAi) WBPaper00054223
- cisd-3.1 (Iron-binding zinc finger CDGSH type domain-containing protein): (RNAi) WBPaper00054223
- cisd-3.2: (RNAi) WBPaper00054223
- clec-149 (C-type lectin domain-containing protein): (RNAi) WBPaper00023909
- cpb-3: (allele) WBPaper00027619; (allele) WBPaper00031805; (allele) WB:WBVar00250711; 1 more
- crn-1: (RNAi) WBPaper00005978
- cul-1: (RNAi) WBPaper00031605
- cyk-4: (RNAi) WBPaper00038381
- cyk-7: (RNAi) WBPaper00038381
- drh-3: (RNAi) WBPaper00027740
- dut-1: (RNAi) WBPaper00038332; (RNAi) WBPaper00035564
- dyn-1: (RNAi) WBPaper00038381
- efr-3: (RNAi) WBPaper00038381
- egl-38: (allele) WBPaper00028561
- emc-2: (RNAi) WBPaper00038381
- erm-1: (RNAi) WBPaper00038381
- etr-1: (RNAi) WBPaper00051419
- eya-1: (allele) WBPaper00026796
- F21D5.7: (RNAi) WBPaper00038381
- F28A10.1: (RNAi) WBPaper00023909
- fcd-2: (allele) WBPaper00028819
- gck-1: (RNAi) WBPaper00038381; (RNAi) WBPaper00035301
- gla-1: (allele) WBPaper00031805
- gla-3: (RNAi) WBPaper00023909; (RNAi) WBPaper00028398; (RNAi) WBPaper00037661; 1 more
- gld-2: (RNAi) WBPaper00038381
- gst-5: (RNAi) WBPaper00023909
- ham-3: (RNAi) WBPaper00040176
- hda-1 (Histone deacetylase 1): (RNAi) WBPaper00040176
- hda-2: (RNAi) WBPaper00040176
- hif-1: (allele) WBPaper00036343
- him-17: (RNAi) WBPaper00040176
- him-8: (RNAi) WBPaper00040176; (RNAi) WBPaper00035521
- his-24: (RNAi) WBPaper00040176
- hlh-25 (Helix-loop-helix protein 25): (allele) WBPaper00048624
- hpl-1: (RNAi) WBPaper00040176
- hpl-2: (RNAi) WBPaper00040176
- icd-1: (RNAi) WBPaper00006037
- iff-1: (RNAi) WBPaper00038381
- ifg-1: (RNAi) WBPaper00031847; (RNAi) WBPaper00033085
- ints-4: (RNAi) WBPaper00038381
- ints-6: (RNAi) WBPaper00028418
- K11D12.6: (RNAi) WBPaper00023909
- kin-19: (RNAi) WBPaper00038381
- klf-1: (RNAi) WBPaper00032071
- lat-1: (allele) WBPaper00067212
- let-607 (CREB-H transcription factor homolog let-607): (RNAi) WBPaper00032029
- lin-41: (RNAi) WBPaper00038381
- lin-53: (RNAi) WBPaper00040176
- lsd-1: (RNAi) WBPaper00040176
- mdt-15: (RNAi) WBPaper00038381
- mep-1: (RNAi) WBPaper00040176
- mes-2: (RNAi) WBPaper00040176
- mes-3: (RNAi) WBPaper00040176
- mes-4 (Histone-lysine N-methyltransferase mes-4): (RNAi) WBPaper00040176
- mes-6: (RNAi) WBPaper00040176
- met-1 (Histone-lysine N-methyltransferase): (RNAi) WBPaper00040176
- met-2: (RNAi) WBPaper00040176
- mev-1: (allele) WBPaper00005802
- mks-6: (allele) WBPaper00029176
- mog-7: (RNAi) WBPaper00038381
- mpz-4: (RNAi) WBPaper00023909
- mrg-1: (allele) WBPaper00040569; (RNAi) WBPaper00040569
- ned-8 (Ubiquitin-like protein NEDD8): (RNAi) WBPaper00038381; (RNAi) WBPaper00031605
- nhr-181: (RNAi) WBPaper00023909
- npp-7: (RNAi) WBPaper00038381
- nud-1: (RNAi) WBPaper00038381
- oef-1: (allele) WBPaper00053382
- paa-1: (RNAi) WBPaper00038381
- pam-1: (allele) WBPaper00053382
- pax-2: (allele) WBPaper00028561
- pch-2: (RNAi) WBPaper00040176
- pmk-3 (Mitogen-activated protein kinase pmk-3;mitogen-activated protein kinase): (allele) WB:WBVar00249762; (allele) WB:WBVar00249774; (RNAi) WBPaper00023909
- ppm-1.D: (allele) WBPaper00062498
- rab-5: (RNAi) WBPaper00038381
- rad-50 (DNA repair protein rad-50;Zinc-hook domain-containing protein): (RNAi) WBPaper00023909
- rad-51: (RNAi) WBPaper00023909; (RNAi) WBPaper00028398; (RNAi) WBPaper00027740
- rad-54.L: (allele) WB:WBVar00250275
- ran-1: (RNAi) WBPaper00038381
- rba-1: (RNAi) WBPaper00040176
- rbx-1: (RNAi) WBPaper00031605
- rfl-1: (RNAi) WBPaper00031605
- rfp-1 (E3 ubiquitin-protein ligase bre-1): (RNAi) WBPaper00023909
- rnp-4: (RNAi) WBPaper00038381
- rnr-2: (RNAi) WBPaper00038381
- rpl-4: (RNAi) WBPaper00038381
- rpn-1: (RNAi) WBPaper00038381
- rpn-2: (RNAi) WBPaper00038381
- rpn-3: (RNAi) WBPaper00038381
- rpn-6.1: (RNAi) WBPaper00038381
- rpn-7: (RNAi) WBPaper00038381
- scc-2: (RNAi) WBPaper00040110
- ser-3: (RNAi) WBPaper00023909
- set-1: (RNAi) WBPaper00040176
- set-17: (RNAi) WBPaper00040176
- set-2 (Histone-lysine N-methyltransferase set-2): (RNAi) WBPaper00040176
- skr-1: (RNAi) WBPaper00031605
- skr-2: (RNAi) WBPaper00031605
- skr-7: (RNAi) WBPaper00031605
- slc-36.3: (RNAi) WBPaper00023909
- sna-3: (RNAi) WBPaper00038381
- snfc-5 (SWI/SNF Subunit INI1 DNA binding domain-containing protein): (RNAi) WBPaper00038381; (RNAi) WBPaper00040176
- snr-1: (RNAi) WBPaper00038381
- snr-6: (RNAi) WBPaper00038381
- sop-2: (RNAi) WBPaper00040176
- spk-1: (RNAi) WBPaper00038381
- spr-5 (Lysine-specific histone demethylase 1): (RNAi) WBPaper00040176
- srlf-35: (RNAi) WBPaper00023909
- swsn-7: (RNAi) WBPaper00040176
- syp-1: (RNAi) WBPaper00040176; (RNAi) WBPaper00035521
- szy-4 (Suppressor of ZYg-1): (RNAi) WBPaper00038381
- T02H6.11: (RNAi) WBPaper00038381
- T05G5.17: (RNAi) WBPaper00038381
- tads-1: (RNAi) WBPaper00038381
- tba-1: (RNAi) WBPaper00038381
- tfg-1: (RNAi) WBPaper00032029
- tpst-2 (Putative protein-tyrosine sulfotransferase): (RNAi) WBPaper00038381
- tyr-2: (allele) WBPaper00036343
- tyr-3: (allele) WBPaper00036343
- uba-1: (RNAi) WBPaper00038381
- ubc-12: (RNAi) WBPaper00031605
- ubc-9: (RNAi) WBPaper00040176
- ubq-1: (RNAi) WBPaper00038381
- ugt-34 (glucuronosyltransferase): (RNAi) WBPaper00023909
- ugt-35: (RNAi) WBPaper00023909
- ula-1: (RNAi) WBPaper00031605
- ule-1: (RNAi) WBPaper00038381
- unc-52: (RNAi) WBPaper00062653
- usp-48: (RNAi) WBPaper00040176
- vha-17: (RNAi) WBPaper00038381
- vps-41: (allele) WBPaper00025087
- wdr-5.1: (RNAi) WBPaper00040176
- xbp-1: (allele) WBPaper00041512
- xpa-1: (allele) WBPaper00029176; (RNAi) WBPaper00029176
- xpc-1: (RNAi) WBPaper00029176
- Y23H5A.2: (RNAi) WBPaper00023909
- Y76B12C.6: (RNAi) WBPaper00029176
- zim-1: (RNAi) WBPaper00035521
- zim-2: (RNAi) WBPaper00035521
- zim-3 (C2H2-type domain-containing protein): (RNAi) WBPaper00035521

Further genes annotated to more specific terms (7):
cey-3, xpf-1, sphk-1, gld-1, csb-1, prmt-5, abl-1

Identifier: WBPhenotype:0000183
Parent terms: is a apoptosis variant; is a cell death increased
Child terms with annotated genes: UV induced apoptosis increased (3); gamma ray induced apoptosis increased (11)
